# posterior lateral line system

Organism: Danio rerio
Source: Alliance of Genome Resources curated wild-type expression
Aspect: zebrafish anatomy

The posterior lateral line system develops from cranial ectodermal placodes, situated behind the ear, that give rise to both the neuromasts and the posterior lateral line sensory nerves that innervate the neuromasts. The posterior lateral line system consists of small sensory patches (neuromasts) located superficially on the skin or just under the skin in fluid-filled canals on the head of all fishes and most amphibians. The neuromasts are innervated by several lateral line nerves, which project primarily to the hindbrain. The posterior mechanosensory lateral line system is stimulated by local water displacements and vibrations, and detects propulsion of the fish through the water, as well as facilitating shoaling, prey capture, and predator and obstacle avoidance.

Genes expressed here (14):
- eya1 (EYA transcriptional coactivator and phosphatase 1): (Adult, RNA in situ) PMID:16949838; (Pharyngula:Prim-25, RNA in situ) PMID:19000839
- gfi1ab (growth factor independent 1A transcription repressor b): (Adult, RNA in situ) PMID:16949838
- eml2 (EMAP like 2): (Segmentation:20-25 somites, RNA in situ); (Hatching:Long-pec, RNA in situ); 3 more
- itgb6 (integrin subunit beta 6): (Segmentation:20-25 somites, RNA in situ); (Segmentation:26+ somites, RNA in situ); 1 more
- klf17 (KLF transcription factor 17): (Pharyngula:Prim-25, RNA in situ) PMID:19000839
- jag2b (jagged canonical Notch ligand 2b): (Segmentation:26+ somites, RNA in situ); (Pharyngula:Prim-5, RNA in situ); 1 more
- si:ch211-202p1.5 (si:ch211-202p1.5): (Segmentation:20-25 somites, RNA in situ); (Segmentation:26+ somites, RNA in situ); 1 more
- twf2b (twinfilin actin-binding protein 2b): (Segmentation:26+ somites, RNA in situ); (Segmentation:20-25 somites, RNA in situ); 1 more
- kif15 (kinesin family member 15): (Segmentation:26+ somites, RNA in situ); (Segmentation:20-25 somites, RNA in situ); 1 more
- mcama (melanoma cell adhesion molecule a): (Segmentation:26+ somites, RNA in situ); (Pharyngula:Prim-5, RNA in situ); 1 more
- lmo4b (LIM domain only 4b): (Pharyngula:Prim-5, RNA in situ); (Segmentation:20-25 somites, RNA in situ); 1 more
- rorb (RAR-related orphan receptor B): (Adult, RNA in situ) PMID:16949838
- aopep (aminopeptidase O (putative)): (Pharyngula:Prim-5, RNA in situ); (Segmentation:26+ somites, RNA in situ); 1 more
- mid1ip1b (MID1 interacting protein 1b): (Segmentation:20-25 somites, RNA in situ); (Pharyngula:Prim-5, RNA in situ); 1 more

Further genes annotated to more specific terms (206):
vangl2, s1pr2, itchb, sox21a, fgf10a, ildr1b, vgll4b, il6st, il6, prox1a, cd9a, tmem184a, atp1b2b, six4b, alcama, myo1b, smpx, s100t, cd99, clstn1, ptmab, sema3d, myo7aa, wu:fb63c04, cdh6,
mbpa, itcha, irx2a, stmn2b, cldn3c, cxcr4b, hmx2, pho, rbm24a, zfp36l1b, hspa5, il17rd, hdac3, cldnk, anos1a, scn1ba, med13b, fat1a, dre-mir-182, stmn2a, cxcr4a, dld, yap1, ctnnb2, fzd8a,
pcsk5a, dla, mmp15b, hoxc8a, epcam, tnfsf10, stat3, hoxb6a, sema3aa, ndrg4, casr, scn1bb, lef1, sox3, jak2b, dachb, hoxb8a, ndrg3b, shtn3, notch3, shtn1, llgl2, tnfrsf19, ruvbl2, anos1b,
spry1, cd9b, thraa, flot1a, lpar2b, grhl2b, slc71a1-1, axin2, rnpc3, phf8, gon4lb, sarm1, pou3f1, slc25a3b, tcf7l1a, mdga2a, gnb1b, lgr6, wnt10a, atoh1a, ndrg2, bap1, gdnfa, cd59a, tnfrsfa,
hoxc4a, dusp6, thoc1, wnt11, fzd7b, six1a, irs1, atf5b, fgfr1a, fgfr1b, def6a, prkci, dkk2, robo3, stm, prpf4, gpc4, shroom3, tgfb1a, atp2b1a, ncam1a, neurog1, wnk1b, lima1b, egr2b,
rspo3, dnmt1, adgrg6, lrp6, neurod1, negaly6, cav1, gpc1b, manf, ndr1, socs3a, sox10, hoxd4a, fzd7a, etv4, khdrbs1a, emx2, lrp5, sox2, rltgr, chga, cdh2, il6r, nfasca, smad5,
kremen1, sdc4, nf2b, scrib, tnfsf10l3, fat1b, cacna1da, dkk1b, tspan1, cdh1, prdx2, cntnap1, fzd6, grhl1, her4.1, atp1b3a, cgnb, cdh10a, tcf7l2, insm1a, met, tcf7, otofb, fndc7rs1, cry3a,
fgf3, gnb4b, plp1b, zwi, rer1, sfrp1a, six1b, hmx3a, nf2a, tbx2b, cd74a, cdh4, brd2a, sdc3, gnb1a, ackr3b, slc12a5b, gmds, gnb4a, ngfrb, gpc1a, f11r.1, cldnb, vangl1, cldn7b,
slc4a2b, gstp1.2, ran, epha7, cyyr1, pabpc1b

Identifier: ZFA:0001471
Parent terms: is a lateral line system
Child terms with annotated genes: posterior lateral line nerve (10); posterior lateral line (103); posterior lateral line placode (19); posterior lateral line primordium (121); dorsal lateral line (1)
